Organism: Homo sapiens
Source: HumanCyc, ConsensusPathDB

Genes (3):
ACOT7, ACOT8, ACOT9

Pathway: acyl-CoA hydrolysis
